# West Syndrome

Organism: Homo sapiens
Source: DisGeNET, curated associations
Class: Disease or Syndrome

Associated genes (24):
- CDKL5 (cyclin dependent kinase like 5): score 0.50; ORPHANET; 2 papers
- ARX (aristaless related homeobox): score 0.50; ORPHANET; 1 papers
- STXBP1 (syntaxin binding protein 1): score 0.49; ORPHANET; 2 papers
- TSC2 (TSC complex subunit 2): score 0.47; CTD; 1 papers
- SCN2A (sodium voltage-gated channel alpha subunit 2): score 0.46; ORPHANET; 1 papers
- SPTAN1 (spectrin alpha, non-erythrocytic 1): score 0.46; ORPHANET; 2 papers
- GRIN2B (glutamate ionotropic receptor NMDA type subunit 2B): score 0.42; ORPHANET; 1 papers
- ST3GAL3 (ST3 beta-galactoside alpha-2,3-sialyltransferase 3): score 0.42; ORPHANET; 1 papers
- CNPY3 (canopy FGF signaling regulator 3): score 0.41; ORPHANET; 1 papers
- PLCB1 (phospholipase C beta 1): score 0.41; ORPHANET; 2 papers
- SIK1 (salt inducible kinase 1): score 0.41; ORPHANET; 1 papers
- PHACTR1 (phosphatase and actin regulator 1): score 0.41; ORPHANET; 1 papers
- NTRK2 (neurotrophic receptor tyrosine kinase 2): score 0.40; ORPHANET; 1 papers
- PIGA (phosphatidylinositol glycan anchor biosynthesis class A): score 0.40; ORPHANET; 1 papers
- POMC (proopiomelanocortin): score 0.40; CTD; 20 papers
- GUF1 (GTP binding elongation factor GUF1): score 0.40; ORPHANET; 1 papers
- MAGI2 (membrane associated guanylate kinase, WW and PDZ domain containing 2): score 0.34; GENOMICS_ENGLAND; 1 papers
- TSC1 (TSC complex subunit 1): score 0.33; CTD; 1 papers
- CRH (corticotropin releasing hormone): score 0.32; CTD; 1 papers
- WDR45 (WD repeat domain 45): score 0.32; ORPHANET; 1 papers
- HSD17B4 (hydroxysteroid 17-beta dehydrogenase 4): score 0.31; CTD; 1 papers
- TBCD (tubulin folding cofactor D): score 0.30; GENOMICS_ENGLAND; 1 papers
- AIMP2 (aminoacyl tRNA synthetase complex interacting multifunctional protein 2): score 0.30; GENOMICS_ENGLAND; 1 papers
- UPB1 (beta-ureidopropionase 1): score 0.30; CTD; 1 papers

UMLS: C0037769
